heparan sulfate 6-O-sulfotransferase activity (GO:0017095)
Mus musculus, miEAA, GO Annotations indirect mature

microRNAs (6):
- mmu-miR-129-5p
- mmu-miR-1194
- mmu-miR-3572-3p
- mmu-miR-9-5p
- mmu-miR-434-3p
- mmu-miR-15a-5p
